FOXO1 (forkhead box O1)
Homo sapiens, ChEA3 tissue library, ovary

Content: genes co-expressed with the factor in samples of this tissue

Co-expressed genes (300):
SLC46A3, MAP3K5, GASK1B, PRKAR2B, ZEB2, KLHL4, KIF13B, TAB3, SLC47A1, NR5A2, ZFAND5, APPL2, DHCR24, DPYSL3, FKBP5, SMARCA1, MFSD6, PRKX, GREB1, RTL9, TNFSF11, HSD11B1, TCAF1, CPM, RP11-1113L8.2,
SLC6A6, ALDH3A2, GATA6, PEG3, CCDC69, RHOU, PTGS2, PXYLP1, HSD3B2, GLDN, SPHKAP, HPCAL4, IL6ST, FOS, PORCN, UGP2, THBS4, ATP1A1, SORBS2, MGARP, LCN9, WIPF3, RPL17P46, ADAMTS9, PLP1,
CUL4B, ZNF275, GATA4, RGL1, HSPG2, ITPR1, NOBOX, ZNF189, RP11-815D16.1, FLRT2, TMX4, TMEM229A, PWWP3B, CTB-50E14.5, NPTX2, STAR, ACSL4, MBOAT4, ALAD, TECRL, ARHGAP20, NPY2R, C3orf36, ACSS3, ECE1,
SEMA3A, HSD3BP1, PLA2G4A, CD99, TMEM200A, BNIP3L, CITED1, INHA, SDK1, RUNX2, GPC6, CRISPLD2, PCNX1, FHOD3, NREP, MAN1A1, CSGALNACT1, DCAF12L2, TMEM150C, ST3GAL4, AMOTL1, NT5C1A, SRPX, JCAD, CYP11A1,
CSDC2, FOSB, CCKBR, SETDB2, LINGO2, PKP2, NCOA1, TMEM229B, AADAC, MERTK, SFRP5, CMAS, SIMC1, CST2, ELAPOR2, ENTPD6, AQP2, SLCO2A1, RP11-809N8.5, BMP3, HS2ST1, CYP51A1P2, AOC3, RAPGEF4, RP11-12D5.2,
EGR1, RP5-1055C14.6, C2CD2, GAPDHP74, IRAK3, PRKCH, MRO, RNF14, OCRL, RAB20, NSG1, CHST3, ADORA2BP1, PCSK6, FNDC4, TGM4, ACAN, SUN2, CYP2AB1P, C11orf96, PRRG1, LRAT, CCDC6, BBS12, MCL1,
JUN, NUDT16, PTPRG, ELOVL5, HIF1A, GSTA4, ELK1, USP13, PPP1R15B, ANKRD22, SMIM3, SERINC3, C1orf141, HDC, FLVCR2, RDX, CDC14B, SAMHD1, SCARB1, RP1-229K20.5, RAB11FIP3, NTS, SERINC1, SOCS5, TMEM37,
KLF6, WI2-1896O14.1, MSMO1, PCGF5, ABCA8, KIAA1958, ADPRH, HSPB3, WDR44, ME2, PARM1, CYP51A1, SMIM14, ACP3, UBR3, ARHGEF6, GNS, NR4A1, RASD1, MMD, SRPX2, AC013461.1, WNK3, RP11-364B14.3, AC110754.3,
GREB1L, RHBDD2, FGFBP2, MRAP, TMEM164, PHF10, TRPC3, NDFIP1, LRRC8A, C1QTNF1, PAM, FOSL2, RP11-3B12.4, PTPRN, SCD, GARIN4, EGR2, GRB14, ARHGAP6, ZFP36, FDX1, TCAF1P1, AASS, FUT4, PLEKHH1,
SLC7A4, LHCGR, RP11-217F16.1, RHOBTB1, FAM117B, RHOB, HSD3BP2, STOM, LPL, PSAP, PROK1, MTCO1P39, CYP19A1, PLXDC2, HS3ST1, MBNL3, KLF9, DUSP6, NPR3, ITPRID2, ARMCX3, KL, SMC6, ACE2, LDLR,
PDCD4, CTC-459F4.8, MDFIC, PPM1L, MORF4L2, ACSS1, ESYT2, IL1R1, PSD3, RP11-446H18.1, CRYBG1, GRAMD1B, AFF4, CHST7, RBP1, SCML2P2, TBC1D9B, RP11-764I5.1, BMPR1B, PTGES, SERPINE2, PTPN21, CDK19, PDE7B, GPC1,
KIFAP3, MTATP6P11, PGA5, FGF12, VCF1, NEK7, HMGCS1, MYO1B, SECISBP2L, NKAIN1, TCAF2P1, LACC1, ARL6IP1, UBE2FP1, ZNF641, TBL1X, PGAP1, RPL21P133, ACSM3, JADE1, CCDC85A, HMGCR, ARHGAP31, DIRAS3, EGR3
